Gene list: regulation of ubiquitin protein ligase activity
Species: Homo sapiens
Database: Harmonizome dataset GO Biological Process Annotations 2023
Link: http://amigo.geneontology.org/amigo/term/GO_1904666
Set type: biological process
Association: gene-biological process associations from curated gene annotations
Measurement: association by literature curation

Genes (18):
BAG2, BTRC, CDC14B, CDC20, FBXO5, FZR1, MAD2L1, MAD2L2, PLK1, PTEN, RPL11, RPL17, RPL5, RPS7, SKP1, UBE2C, UBE2S, USP44
